Gene list: ventral spinal cord interneuron differentiation (GO:0021514)
Species: Danio rerio
Database: FishEnrichr library GO Biological Process 2018
Set type: genes annotated to a Gene Ontology biological process

Genes (16):
- dll4 (delta like canonical Notch ligand 4)
- nkx2
- jag2b (jagged canonical Notch ligand 2b)
- tal2 (T-cell acute lymphocytic leukemia 2)
- notch1a (notch receptor 1a)
- gata3 (GATA binding protein 3)
- foxn4 (forkhead box N4)
- gata2a (GATA binding protein 2a)
- dld (deltaD)
- drd4a (dopamine receptor D4a)
- dlc (deltaC)
- notch3 (notch receptor 3)
- dla (deltaA)
- mib1 (MIB E3 ubiquitin protein ligase 1)
- notch1b (notch receptor 1b)
- olig2 (oligodendrocyte lineage transcription factor 2)
